Relations of Homo sapiens PPP3R1 in MSigDB transcription factor motif sets, through Pathway Commons

PPP3R1 has its expression controlled by FOXO4; PITX2.